microRNA set: lamin binding (GO:0005521)
Species: Homo sapiens
Database: miEAA, GO Annotations indirect mature

microRNAs (214):
hsa-miR-484, hsa-miR-4642, hsa-miR-335-5p, hsa-miR-421, hsa-miR-4781-3p, hsa-miR-377-3p, hsa-miR-4261, hsa-miR-363-3p, hsa-miR-7153-5p, hsa-miR-130a-3p, hsa-let-7d-5p, hsa-miR-6720-5p, hsa-miR-5047, hsa-miR-8485, hsa-miR-342-3p, hsa-miR-221-3p, hsa-miR-107, hsa-miR-1301-3p, hsa-miR-4286, hsa-miR-605-3p, hsa-miR-4310, hsa-miR-1306-5p, hsa-miR-877-3p, hsa-miR-186-5p, hsa-miR-371b-5p,
hsa-miR-6751-3p, hsa-miR-181b-5p, hsa-miR-502-5p, hsa-miR-8065, hsa-miR-103a-3p, hsa-miR-7-1-3p, hsa-miR-5581-3p, hsa-miR-6840-3p, hsa-miR-1827, hsa-miR-26b-5p, hsa-miR-5586-5p, hsa-miR-192-5p, hsa-miR-4671-3p, hsa-miR-30c-5p, hsa-miR-215-5p, hsa-miR-607, hsa-miR-409-3p, hsa-miR-4749-3p, hsa-miR-182-5p, hsa-miR-942-5p, hsa-miR-603, hsa-miR-4433a-3p, hsa-miR-454-3p, hsa-miR-558, hsa-miR-19b-3p,
hsa-miR-7109-3p, hsa-miR-4264, hsa-miR-650, hsa-miR-513c-5p, hsa-miR-5088-5p, hsa-miR-16-5p, hsa-miR-4504, hsa-miR-3660, hsa-miR-3944-5p, hsa-miR-593-5p, hsa-miR-148b-3p, hsa-miR-3133, hsa-miR-383-3p, hsa-miR-92a-3p, hsa-miR-875-3p, hsa-miR-454-5p, hsa-miR-5186, hsa-miR-4650-5p, hsa-miR-19b-1-5p, hsa-miR-766-3p, hsa-miR-32-5p, hsa-miR-7106-3p, hsa-miR-373-5p, hsa-miR-6504-3p, hsa-miR-3973,
hsa-miR-3671, hsa-miR-660-3p, hsa-miR-599, hsa-miR-664b-3p, hsa-miR-520g-3p, hsa-miR-423-3p, hsa-miR-1298-3p, hsa-miR-7157-5p, hsa-miR-3939, hsa-miR-196a-5p, hsa-miR-92b-3p, hsa-miR-4251, hsa-miR-181a-5p, hsa-miR-31-5p, hsa-miR-542-3p, hsa-miR-106b-5p, hsa-miR-4726-5p, hsa-miR-589-5p, hsa-miR-2682-3p, hsa-miR-1-3p, hsa-miR-1296-5p, hsa-miR-4468, hsa-miR-6877-3p, hsa-miR-378a-5p, hsa-miR-3921,
hsa-miR-1976, hsa-miR-4653-5p, hsa-miR-6516-5p, hsa-miR-98-5p, hsa-let-7b-5p, hsa-miR-488-3p, hsa-miR-4643, hsa-miR-301b-3p, hsa-miR-377-5p, hsa-miR-27b-3p, hsa-miR-665, hsa-miR-767-5p, hsa-miR-6781-3p, hsa-miR-541-5p, hsa-miR-30a-5p, hsa-miR-1199-5p, hsa-miR-144-5p, hsa-miR-6086, hsa-miR-4778-3p, hsa-miR-616-5p, hsa-miR-146b-5p, hsa-miR-301a-3p, hsa-miR-579-3p, hsa-miR-671-5p, hsa-miR-6849-3p,
hsa-miR-4729, hsa-miR-556-3p, hsa-miR-130b-3p, hsa-miR-514b-5p, hsa-miR-4307, hsa-miR-101-3p, hsa-miR-4640-5p, hsa-miR-6780a-3p, hsa-miR-22-3p, hsa-miR-4797-3p, hsa-miR-7-2-3p, hsa-miR-4476, hsa-miR-6808-3p, hsa-miR-4257, hsa-miR-548b-3p, hsa-miR-6511a-5p, hsa-miR-124-3p, hsa-miR-4742-3p, hsa-miR-320a-3p, hsa-miR-655-5p, hsa-miR-1299, hsa-miR-3161, hsa-miR-9-5p, hsa-miR-137-3p, hsa-miR-483-3p,
hsa-miR-6508-3p, hsa-miR-6128, hsa-miR-7156-3p, hsa-miR-5589-3p, hsa-miR-19a-5p, hsa-miR-148a-3p, hsa-miR-340-5p, hsa-miR-4786-3p, hsa-miR-6736-3p, hsa-miR-335-3p, hsa-miR-1247-3p, hsa-miR-4262, hsa-miR-371a-5p, hsa-miR-1226-3p, hsa-miR-7703, hsa-miR-410-3p, hsa-miR-1910-3p, hsa-miR-181c-5p, hsa-miR-4280, hsa-miR-6876-5p, hsa-miR-6892-3p, hsa-miR-3658, hsa-miR-520h, hsa-miR-27a-3p, hsa-miR-1278,
hsa-miR-615-3p, hsa-miR-6872-3p, hsa-miR-367-3p, hsa-miR-19b-2-5p, hsa-miR-4768-3p, hsa-miR-3160-3p, hsa-miR-4328, hsa-miR-5696, hsa-miR-2467-3p, hsa-miR-24-3p, hsa-miR-3666, hsa-miR-3126-3p, hsa-miR-455-3p, hsa-miR-128-3p, hsa-miR-190a-3p, hsa-let-7a-5p, hsa-miR-205-5p, hsa-miR-372-5p, hsa-miR-758-3p, hsa-miR-4487, hsa-miR-4690-5p, hsa-miR-181d-5p, hsa-miR-508-5p, hsa-miR-23b-3p, hsa-miR-30d-5p,
hsa-miR-96-5p, hsa-miR-595, hsa-miR-3612, hsa-miR-222-3p, hsa-miR-4303, hsa-miR-146a-5p, hsa-miR-6499-3p, hsa-miR-6512-3p, hsa-miR-6777-3p, hsa-miR-6819-3p, hsa-miR-4295, hsa-miR-6826-3p, hsa-miR-25-3p, hsa-miR-4325
